Disease: Arts syndrome
Species: Saccharomyces cerevisiae S288C
Database: Alliance of Genome Resources disease annotations
Description: An X-linked disease that is characterized by profound congenital sensorineural hearing impairment, early-onset hypotonia, delayed motor development, mild to moderate intellectual disability, ataxia, and increased risk of infection and has material basis in mutations of the PRPS1 gene.
Identifier: DOID:0050647
Synonyms: ARTS; fatal X-linked ataxia with deafness and loss of vision; lethal ataxia-deafness-optic atrophy; lethal ataxia with deafness and optic atrophy; MRXS18; MRXSARTS
Parent terms: is a syndromic X-linked intellectual disability; is a syndrome; is a Ataxia; is a Deaf-Blind Disorders
Evidence codes: IEA electronic annotation; IMP mutant phenotype; ISS sequence or structural similarity

Associated genes (4):
- PRS1 (ribose phosphate diphosphokinase subunit PRS1): implicated, IMP PMID:23368839; ISS based on PRPS1 (Hsa) PMID:23368839
- PRS2 (ribose phosphate diphosphokinase subunit PRS2): implicated via orthology, IEA based on PRPS1 (Hsa)
- PRS3 (ribose phosphate diphosphokinase subunit PRS3): implicated via orthology, IEA based on PRPS1 (Hsa)
- PRS4 (ribose phosphate diphosphokinase subunit PRS4): implicated via orthology, IEA based on PRPS1 (Hsa)
